Organism: Homo sapiens
Source: Harmonizome dataset Biocarta Pathways
Set type: pathway
Association: protein-pathway associations from curated pathways
Measurement: association by literature curation

Genes (11):
EIF5 EIF2S1 EIF2AK1 GSK3B EIF2AK3 EIF2AK4 NPY4R EIF2S2 EIF2S3 EIF2AK2 EIF2B5

Gene set: regulation of eif2
Link: http://cgap.nci.nih.gov/Pathways/BioCarta/h_eif2Pathway
